Organism: Schizosaccharomyces pombe
Source: PomBase single-locus phenotype annotations

Genes whose perturbation gives this phenotype (2):
- cmp7 (ESCRT III complex subunit): cmp7delta (deletion, microscopy) PMID:37783794
- did4 (ESCRT-III subunit protein DID4): did4delta (deletion, microscopy) PMID:37783794

Phenotype: increased duration of nuclear envelope SPB fenestra
A abnormal nuclear envelope organization phenotype in which SPB fenestra in the nuclear envelope are present for longer than normal.
Identifier: FYPO:0008125
Synonyms: persistent nuclear envelope fenestra
Parent terms: is a abnormal nuclear envelope organization
